Transcriptional Regulation by MECP2
Homo sapiens, miEAA, miRPathDB Reactome mature

microRNAs (63):
hsa-miR-1-3p, hsa-miR-1-5p, hsa-miR-103a-3p, hsa-miR-106a-5p, hsa-miR-106b-5p, hsa-miR-107, hsa-miR-1255a, hsa-miR-1255b-5p, hsa-miR-126-3p, hsa-miR-130a-3p, hsa-miR-130b-3p, hsa-miR-139-5p, hsa-miR-144-5p, hsa-miR-146a-5p, hsa-miR-146b-5p, hsa-miR-148a-3p, hsa-miR-148b-3p, hsa-miR-152-3p, hsa-miR-17-5p, hsa-miR-181b-5p, hsa-miR-182-5p, hsa-miR-184, hsa-miR-195-5p, hsa-miR-19a-3p, hsa-miR-19b-3p,
hsa-miR-200b-3p, hsa-miR-200c-3p, hsa-miR-20a-5p, hsa-miR-20b-5p, hsa-miR-21-3p, hsa-miR-21-5p, hsa-miR-2115-5p, hsa-miR-212-3p, hsa-miR-22-3p, hsa-miR-23b-3p, hsa-miR-301a-3p, hsa-miR-301b-3p, hsa-miR-30c-5p, hsa-miR-3144-3p, hsa-miR-34a-3p, hsa-miR-34a-5p, hsa-miR-34b-3p, hsa-miR-3619-3p, hsa-miR-3654, hsa-miR-365a-3p, hsa-miR-3666, hsa-miR-376a-5p, hsa-miR-382-3p, hsa-miR-4272, hsa-miR-429,
hsa-miR-4295, hsa-miR-4301, hsa-miR-4509, hsa-miR-4643, hsa-miR-4659a-3p, hsa-miR-4659b-3p, hsa-miR-4666a-5p, hsa-miR-4776-5p, hsa-miR-5010-3p, hsa-miR-6506-5p, hsa-miR-652-3p, hsa-miR-6841-3p, hsa-miR-99a-5p
